Organism: Homo sapiens
Source: miEAA, GO Annotations mature

microRNAs (13):
- hsa-miR-101-3p
- hsa-miR-106a-5p
- hsa-miR-31-5p
- hsa-miR-17-5p
- hsa-miR-520c-3p
- hsa-miR-298
- hsa-miR-644a
- hsa-miR-144-3p
- hsa-miR-455-3p
- hsa-miR-153-3p
- hsa-miR-147a
- hsa-miR-20a-5p
- hsa-miR-323a-3p

microRNA set: negative regulation of amyloid precursor protein biosynthetic process (GO:0042985)
